Organism: Sus scrofa
Source: Gene Ontology annotations
Aspect: biological process
Evidence codes: IBA biological aspect of ancestor; IEA electronic annotation; IMP mutant phenotype; ISS sequence or structural similarity

Genes annotated directly (4):
- GAD2 (glutamate decarboxylase 2): involved in, IBA
- ALDH5A1 (aldehyde dehydrogenase 5 family member A1): involved in, IEA
- GAD1 (glutamate decarboxylase 1): involved in, IEA; ISS
- ABAT (4-aminobutyrate aminotransferase): involved in, IMP PMID:11561735; IEA

GO term: GABA shunt
The chemical reactions and pathways resulting in the formation of succinate from L-glutamate via gamma-aminobutyrate (GABA), bypassing two steps of the TCA cycle. It operates through the sequential conversion of glutamate to GABA by glutamate decarboxylase, transamination of GABA to succinic semialdehyde by GABA transaminase, and oxidation of succinic semialdehyde to succinate by succinate semialdehyde dehydrogenase.
Identifier: GO:0006540
Synonyms: 4-aminobutyrate shunt; gamma aminobutyrate shunt; gamma-aminobutyrate shunt; glutamate decarboxylation to succinate
Parent terms: is a succinate metabolic process; is a glutamate metabolic process; is a proteinogenic amino acid metabolic process
